Organism: Rattus norvegicus
Source: Rat Genome Database disease ontology annotations
Evidence codes: ISO sequence orthology; ISS sequence or structural similarity

Genes annotated directly (3):
- Mest (mesoderm specific transcript): ISS from MouseDO
- Fkbp1a (FKBP prolyl isomerase 1A): ISS from MouseDO
- Tafazzin (tafazzin, phospholipid-lysophospholipid transacylase): ISO from OMIM; ISO from ClinVar PMID:11238270; ISO from CTD PMID:18430085; 1 more

Disease: Barth syndrome
A 3-methylglutaconic aciduria that is characterized by dilated cardiomyopathy with endocardial fibroelastosis, a predominantly proximal skeletal myopathy, growth retardation, neutropenia, and organic aciduria, particularly excess of 3-methylglutaconic acid and that has material basis in mutation in the tafazzin gene on chromosome Xq28.
Identifier: DOID:0050476
Synonyms: 3 methylglutaconicaciduria type 2; 3-methylglutaconic aciduria type 2; 3-Methylglutaconicaciduria Type II; 3-methylglutaconic aciduria type II; BTHS; cardioskeletal myopathy-neutropenia syndrome
Parent terms: is a 3-methylglutaconic aciduria; is a X-linked recessive disease; is a congenital heart disease; is a syndrome; is a lipid metabolism disorder; is a Multiple Abnormalities
